Testis
Mus musculus, miEAA, Published specific tissue precursor

microRNAs (37):
mmu-mir-10b, mmu-mir-1195, mmu-mir-193b, mmu-mir-1946b, mmu-mir-1967, mmu-mir-203, mmu-mir-210, mmu-mir-2137, mmu-mir-224, mmu-mir-3109, mmu-mir-330, mmu-mir-365-1, mmu-mir-365-2, mmu-mir-467f, mmu-mir-5616, mmu-mir-599, mmu-mir-6917, mmu-mir-6925, mmu-mir-6926, mmu-mir-6930, mmu-mir-6941, mmu-mir-6942, mmu-mir-6986, mmu-mir-6991, mmu-mir-7001,
mmu-mir-7007, mmu-mir-7021, mmu-mir-7039, mmu-mir-7041, mmu-mir-7057, mmu-mir-7074, mmu-mir-7088, mmu-mir-7118, mmu-mir-7226, mmu-mir-7236, mmu-mir-7659, mmu-mir-7677
